Testicular regression syndrome ORPHA:983
Homo sapiens, Enrichr library Orphanet Augmented 2021

Set type: genes associated with a disease
Resource: http://www.orphadata.org/

Genes (101):
- CAPN15 (calpain 15)
- NOP14 (NOP14 nucleolar protein)
- POLD1 (DNA polymerase delta 1, catalytic subunit)
- ARMC6 (armadillo repeat containing 6)
- SLX9 (SLX9 ribosome biogenesis factor)
- NOP2 (NOP2 nucleolar protein)
- RPUSD1 (RNA pseudouridine synthase domain containing 1)
- EIF3B (eukaryotic translation initiation factor 3 subunit B)
- GRWD1 (glutamate rich WD repeat containing 1)
- NUP62 (nucleoporin 62)
- FASTKD4 (FASTK mitochondrial RNA regulator 4)
- BYSL (bystin like)
- GCN1 (GCN1 activator of EIF2AK4)
- PPAN (peter pan homolog)
- SNAPC4 (small nuclear RNA activating complex polypeptide 4)
- NPM3 (nucleophosmin/nucleoplasmin 3)
- MYBBP1A (MYB binding protein 1a)
- TRIM28 (tripartite motif containing 28)
- SNRPA (small nuclear ribonucleoprotein polypeptide A)
- SRRT (serrate, RNA effector molecule)
- SPINDOC (spindlin interactor and repressor of chromatin binding)
- ATAD3A (ATPase family AAA domain containing 3A)
- NOL6 (nucleolar protein 6)
- BOP1 (BOP1 ribosomal biogenesis factor)
- IPO4 (importin 4)
- ALYREF (Aly/REF export factor)
- NCLN (nicalin)
- ZC3H18 (zinc finger CCCH-type containing 18)
- TTLL12 (tubulin tyrosine ligase like 12)
- SCRIB (scribble planar cell polarity protein)
- NDOR1 (NADPH dependent diflavin oxidoreductase 1)
- TWNK (twinkle mtDNA helicase)
- TOMM40 (translocase of outer mitochondrial membrane 40)
- TBL3 (transducin beta like 3)
- ZNF282 (zinc finger protein 282)
- ZNF598 (zinc finger protein 598, E3 ubiquitin ligase)
- PDCD11 (programmed cell death 11)
- TRMT61A (tRNA methyltransferase 61A)
- INTS1 (integrator complex subunit 1)
- RRP1 (ribosomal RNA processing 1)
- PTBP1 (polypyrimidine tract binding protein 1)
- CCDC86 (coiled-coil domain containing 86)
- DDX54 (DEAD-box helicase 54)
- PES1 (pescadillo ribosomal biogenesis factor 1)
- ENTR1 (endosome associated trafficking regulator 1)
- ZNF628 (zinc finger protein 628)
- KHSRP (KH-type splicing regulatory protein)
- DHX37 (DEAH-box helicase 37)
- RAVER1 (ribonucleoprotein, PTB binding 1)
- EIF4G1 (eukaryotic translation initiation factor 4 gamma 1)
- PFAS (phosphoribosylformylglycinamidine synthase)
- LONP1 (lon peptidase 1, mitochondrial)
- NACC1 (nucleus accumbens associated 1)
- CHTF18 (chromosome transmission fidelity factor 18)
- PPRC1 (PPARG related coactivator 1)
- DCAF15 (DDB1 and CUL4 associated factor 15)
- POLRMT (RNA polymerase mitochondrial)
- NUP188 (nucleoporin 188)
- ELAC2 (elaC ribonuclease Z 2)
- INCENP (inner centromere protein)
- HNRNPL (heterogeneous nuclear ribonucleoprotein L)
- RANGAP1 (Ran GTPase activating protein 1)
- CTU2 (cytosolic thiouridylase subunit 2)
- PRPF19 (pre-mRNA processing factor 19)
- HGH1 (HGH1 cochaperone)
- REXO4 (RNA exonuclease 4)
- WDR4 (WDR4 tRNA N7-guanosine methyltransferase non-catalytic subunit)
- NAT10 (N-acetyltransferase 10)
- CAD (carbamoyl-phosphate synthetase 2, aspartate transcarbamylase, and dihydroorotase)
- TCOF1 (treacle ribosome biogenesis factor 1)
- RTEL1 (regulator of telomere elongation helicase 1)
- PHRF1 (PHD and ring finger domains 1)
- RRP9 (ribosomal RNA processing 9, U3 small nucleolar RNA binding protein)
- TOP1MT (DNA topoisomerase I mitochondrial)
- VARS1 (valyl-tRNA synthetase 1)
- TMEM201 (transmembrane protein 201)
- MRM1 (mitochondrial rRNA methyltransferase 1)
- TELO2 (telomere maintenance 2)
- SARS2 (seryl-tRNA synthetase 2, mitochondrial)
- SMPD4 (sphingomyelin phosphodiesterase 4)
- CLUH (CLUH binding protein of NUMT mRNA)
- EDC4 (enhancer of mRNA decapping 4)
- DAZAP1 (DAZ associated protein 1)
- THOP1 (thimet oligopeptidase 1)
- CEP131 (centrosomal protein 131)
- NOC2L (NOC2 like nucleolar associated transcriptional repressor)
- SETD1A (SET domain containing 1A, histone lysine methyltransferase)
- XRCC3 (X-ray repair cross complementing 3)
- PSMD3 (proteasome 26S subunit, non-ATPase 3)
- GEMIN4 (gem nuclear organelle associated protein 4)
- DUS3L (dihydrouridine synthase 3 like)
- RECQL4 (RecQ like helicase 4)
- PRR22 (proline rich 22)
- LMNB2 (lamin B2)
- RRS1 (regulator of ribosome synthesis 1)
- WDR5 (WD repeat domain 5)
- NOC4L (nucleolar complex associated 4 homolog)
- TRMT1 (tRNA methyltransferase 1)
- U2AF2 (U2 small nuclear RNA auxiliary factor 2)
- CCDC137 (coiled-coil domain containing 137)
- MTA2 (metastasis associated 1 family member 2)
